Gene list: pyrithione zinc
Species: Homo sapiens
Database: Harmonizome dataset CTD Gene-Chemical Interactions
Link: http://ctdbase.org/detail.go?type=chem&acc=C010423
Set type: chemical
Association: gene-chemical associations by manual literature curation
Measurement: association by literature curation

Genes (23):
HMOX1, HSPA6, CDKN1A, HSPA1L, CASP7, DNAJA1, BBC3, BID, CASP9, CASP8, CTSD, MTOR, CASP3, RPS6, PARP1, CDKN2A, MTF1, CYCS, CRYAB, HSPA1A, TP53, BAX, MT2A
